Organism: Homo sapiens
Source: DisGeNET, all sources
Class: Finding

Score 0.3 or more (5):
ATP7A GDNF PITX3 ALDH5A1 CNDP1

Score 0.1 to 0.3 (1):
TP73

Disease: Neurological observations
UMLS: C0422837
